MW polyomavirus small T antigen
Homo sapiens, Enrichr library Virus-Host PPI P-HIPSTer 2020

Set type: human proteins that interact, or are predicted to interact, with a virus or viral protein
Resource: http://phipster.org/

Genes (47):
- DNAJC18 (DnaJ heat shock protein family (Hsp40) member C18)
- UBC (ubiquitin C)
- NPM1 (nucleophosmin 1)
- GLRA1 (glycine receptor alpha 1)
- DNAJB5 (DnaJ heat shock protein family (Hsp40) member B5)
- ALB (albumin)
- CDK2 (cyclin dependent kinase 2)
- HSCB (HscB mitochondrial iron-sulfur cluster cochaperone)
- PPP2R1B (protein phosphatase 2 scaffold subunit Abeta)
- CTNNB1 (catenin beta 1)
- DNAJC1 (DnaJ heat shock protein family (Hsp40) member C1)
- KALRN (kalirin RhoGEF kinase)
- ING3 (inhibitor of growth family member 3)
- HSPA8 (heat shock protein family A (Hsp70) member 8)
- DNAJC8 (DnaJ heat shock protein family (Hsp40) member C8)
- DNAJC22 (DnaJ heat shock protein family (Hsp40) member C22)
- DNAJC21 (DnaJ heat shock protein family (Hsp40) member C21)
- STAT3 (signal transducer and activator of transcription 3)
- H2AX (H2A.X variant histone)
- MAX (MYC associated transcriptional regulator X)
- BRCA1 (BRCA1 DNA repair associated)
- SPTBN4 (spectrin beta, non-erythrocytic 4)
- DNAJC14 (DnaJ heat shock protein family (Hsp40) member C14)
- DNAJB8 (DnaJ heat shock protein family (Hsp40) member B8)
- YWHAQ (tyrosine 3-monooxygenase/tryptophan 5-monooxygenase activation protein theta)
- BAG3 (BAG cochaperone 3)
- EP300 (EP300 lysine acetyltransferase)
- NEDD8 (NEDD8 ubiquitin like modifier)
- APP (amyloid beta precursor protein)
- DNAJB14 (DnaJ heat shock protein family (Hsp40) member B14)
- DNAJA3 (DnaJ heat shock protein family (Hsp40) member A3)
- YWHAZ (tyrosine 3-monooxygenase/tryptophan 5-monooxygenase activation protein zeta)
- HYOU1 (hypoxia up-regulated 1)
- COPB1 (coat protein complex I subunit beta 1)
- ESR1 (estrogen receptor 1)
- DNAJC19 (DnaJ heat shock protein family (Hsp40) member C19)
- YWHAE (tyrosine 3-monooxygenase/tryptophan 5-monooxygenase activation protein epsilon)
- SUMO2 (small ubiquitin like modifier 2)
- HSPA5 (heat shock protein family A (Hsp70) member 5)
- TEX14 (testis expressed 14, intercellular bridge forming factor)
- HSPA4 (heat shock protein family A (Hsp70) member 4)
- DNAJA1 (DnaJ heat shock protein family (Hsp40) member A1)
- PPP2R1A (protein phosphatase 2 scaffold subunit Aalpha)
- GRB2 (growth factor receptor bound protein 2)
- RAD23B (RAD23 nucleotide excision repair protein B)
- STAT1 (signal transducer and activator of transcription 1)
- DNAJB12 (DnaJ heat shock protein family (Hsp40) member B12)
